# corneal dystrophy

Organism: Homo sapiens
Source: Enrichr library OMIM Disease
Set type: genes associated with a disease
Resource: http://www.omim.org/downloads

Genes (13):
COL8A2, UBIAD1, CDB2, TACSTD2, KRT3, ZEB1, VSX1, KRT12, DCN, TGFBI, SLC4A11, CHST6, PAX6
